Organism: Homo sapiens
Source: Gene Ontology annotations
Aspect: molecular function
Evidence codes: IEA electronic annotation; IPI physical interaction

Genes annotated directly (7):
- ACKR3: enables, IEA
- PDPN (podoplanin): enables, IPI with CCL21 PMID:14978162
- ACKR4: enables, IEA
- ACKR1: enables, IEA
- PLP2 (proteolipid protein 2): enables, IPI with CCR1 PMID:15474493
- CXCR3: enables, IPI with CXCL13 PMID:11554781
- FGF2 (fibroblast growth factor 2): enables, IPI with CXCL13 PMID:11708770

Further genes annotated to more specific terms (27):
- A2M (alpha-2-macroglobulin)
- CCRL2
- CCR6
- CXCR5
- CX3CR1
- CCR5
- CXCR2
- ITGB1 (integrin subunit beta 1)
- CCR9
- CXCR1
- CXCR6
- CCR1
- CCR2
- ZFP36 (ZFP36 zinc finger CCCH-type)
- ACKR2
- CCR4
- HMGB1 (high mobility group box 1)
- CCR3
- ACKR5
- CCR8
- CCR10
- ITGAV (integrin subunit alpha V)
- ITGA4 (integrin subunit alpha 4)
- CXCR4
- XCR1
- CCR7
- ITGB3 (integrin subunit beta 3)

GO term: chemokine binding
Binding to a chemokine. Chemokines are a family of small chemotactic cytokines; their name is derived from their ability to induce directed chemotaxis in nearby responsive cells. All chemokines possess a number of conserved cysteine residues involved in intramolecular disulfide bond formation. Some chemokines are considered pro-inflammatory and can be induced during an immune response to recruit cells of the immune system to a site of infection, while others are considered homeostatic and are involved in controlling the migration of cells during normal processes of tissue maintenance or development. Chemokines are found in all vertebrates, some viruses and some bacteria.
Identifier: GO:0019956
Parent terms: is a cytokine binding
Child terms with annotated genes: C-C chemokine binding (25); C-X-C chemokine binding (8); C-X3-C chemokine binding (5)
